GO term: glycerophospholipid biosynthetic process
Species: Escherichia coli K-12
Database: Gene Ontology annotations
Description: The chemical reactions and pathways resulting in the formation of glycerophospholipids, any derivative of glycerophosphate that contains at least one O-acyl, O-alkyl, or O-alkenyl group attached to the glycerol residue.
Identifier: GO:0046474
Synonyms: glycerophospholipid anabolism; glycerophospholipid biosynthesis; glycerophospholipid formation; glycerophospholipid synthesis; phosphoglyceride biosynthesis; phosphoglyceride biosynthetic process
Parent terms: is a glycerophospholipid metabolic process; is a phospholipid biosynthetic process; is a glycerolipid biosynthetic process
Child terms with annotated genes: phosphatidylethanolamine biosynthetic process (3); phosphatidic acid biosynthetic process (2); phosphatidylglycerol biosynthetic process (8); CDP-diacylglycerol biosynthetic process (3)
Aspect: biological process
Evidence codes: IBA biological aspect of ancestor; IMP mutant phenotype

Genes annotated directly (5):
- gpsA (glycerol-3-phosphate dehydrogenase): acts upstream of or within, IMP PMID:4591941; IMP PMID:4597451; IMP PMID:4914567 | involved in, IBA
- pgpA (phosphatidylglycerophosphatase A): acts upstream of or within, IMP PMID:6296050
- pgpB (phosphatidylglycerophosphatase B): acts upstream of or within, IMP PMID:6296050
- pgpC (phosphatidylglycerophosphatase C): acts upstream of or within, IMP PMID:21148555
- pgsA (CDP-diacylglycerol--glycerol-3-phosphate 3-phosphatidyltransferase): involved in, IBA

Further genes annotated to more specific terms (10):
clsB, clsA, clsC, cdsA, pssA, gnsA, plsB, dgkA, psd, plsC
